microRNA set: TTC30B
Species: Homo sapiens
Database: miEAA, NPInter mature

microRNAs (1):
hsa-miR-125a-3p
